Organism: Caenorhabditis elegans
Source: Alliance of Genome Resources disease annotations
Evidence codes: IEA electronic annotation

Associated genes (3):
- cah-5 (Putative carbonic anhydrase 5): implicated via orthology, IEA based on CA2 (Hsa)
- cah-6 (Carbonic anhydrase): implicated via orthology, IEA based on CA2 (Hsa), Ca2 (Mmu)
- cah-3 (Putative carbonic anhydrase 3): implicated via orthology, IEA based on CA2 (Hsa), Ca2 (Mmu)

Disease: autosomal recessive osteopetrosis 3
An osteopetrosis characterized by autosomal recessive inheritance that has material basis in homozygous or compound heterozygous mutation in the CA2 gene on chromosome 8q21.
Identifier: DOID:0110941
Synonyms: autosomal recessive osteopetrosis 3 with renal tubular acidosis; carbonic anhydrase 2 deficiency; carbonic anhydrase II deficiency; Guibaud Vainsel syndrome; marble brain disease; OPTB3
Parent terms: is a autosomal recessive disease; is a osteopetrosis; is a renal tubular acidosis; is a urea cycle disorder
